Organism: Pseudomonas putida KT2440
Source: iModulonDB, dataset precise321
Method: independent component analysis of an RNA expression compendium
Expression variance explained: 0.17%

Member genes:
- PP_3765: H-NS family protein MvaT [Transcription]

iModulon: Genomic-3 iModulon
Function: TurB deletion
Category: Genomic
